Organism: Homo sapiens
Source: GeneSigDB
Tissue: Endometrial
Study organism: Human
Platform: Agilent Arrays (more than 1)
Source paper: PMID 19261849, TableS51

Genes (7):
PIK3CA KRAS MYC AURKA EGFR ERBB2 CCNE1

Signature: Endometrial_Salvesen09_11genes_Correlations
Table S5. Correlations between amplifications and recurrence-free survival *Number of samples amplified to any degree among the 68 completely resected tumors with follow-up clinical data  with number of recurrences among amplified samples (of 13 recurrences overall) in parentheses. ?In years after primary surgery. ?By log-rank test  after Bonferroni correction for 11 hypotheses.
